Organism: Homo sapiens
Source: miEAA, miRPathDB GO Biological process mature

microRNAs (1):
hsa-miR-1180-3p

microRNA set: negative regulation of protein tyrosine kinase activity
